Organism: Caenorhabditis elegans
Source: WormEnrichr library GO Biological Process AutoRIF
Set type: genes linked to the term through PubMed papers that mention both

Genes (12):
eat-2, hsp-16.2, clk-1, act-2, daf-28, idhg-1, mev-1, daf-2, age-1, alfa-1, daf-16, skn-1

Gene set: carbohydrate catabolic process (GO:0016052)
